Progressive pseudorheumatoid dysplasia
Homo sapiens, Enrichr library DisGeNET

Set type: genes associated with a disease
Resource: https://www.disgenet.org

Genes (14):
- BDNF (brain derived neurotrophic factor)
- MMP1 (matrix metallopeptidase 1)
- ETV5 (ETS variant transcription factor 5)
- SLC6A4 (solute carrier family 6 member 4)
- LMBR1 (limb development membrane protein 1)
- ESR1 (estrogen receptor 1)
- HP1BP3 (heterochromatin protein 1 binding protein 3)
- SHH (sonic hedgehog signaling molecule)
- PER2 (period circadian regulator 2)
- CCN6 (cellular communication network factor 6)
- ETV4 (ETS variant transcription factor 4)
- COL2A1 (collagen type II alpha 1 chain)
- TTC9B (tetratricopeptide repeat domain 9B)
- COL10A1 (collagen type X alpha 1 chain)
